# irritable bowel syndrome

Organism: Xenopus tropicalis
Source: Alliance of Genome Resources disease annotations
Evidence codes: IEA electronic annotation

An intestinal disease that is characterized by chronic abdominal pain, discomfort, bloating, and alteration of bowel habits in the absence of any detectable organic cause.

Associated genes (14):
- efnb2 (ephrin B2): marker via orthology, IEA based on Efnb2 (Rno)
- nos3 (nitric oxide synthase 3): implicated via orthology, IEA based on Nos3 (Rno)
- gdnf (glial cell derived neurotrophic factor): marker via orthology, IEA based on Gdnf (Rno)
- crhr1.2 (corticotropin releasing hormone receptor 1, gene 2): marker via orthology, IEA based on Crhr1 (Rno)
- htr7 (5-hydroxytryptamine (serotonin) receptor 7, adenylate cyclase-coupled): marker via orthology, IEA based on Htr7 (Rno)
- cldn1 (claudin 1): marker via orthology, IEA based on CLDN1 (Hsa)
- rnf43 (ring finger protein 43): implicated via orthology, IEA based on RNF43 (Hsa)
- bdnf (brain-derived neurotrophic factor): marker via orthology, IEA based on BDNF (Hsa)
- fos (FBJ murine osteosarcoma viral oncogene homolog): marker via orthology, IEA based on Fos (Rno)
- htr3a (5-hydroxytryptamine (serotonin) receptor 3A, ionotropic): implicated via orthology, IEA based on HTR3A (Hsa)
- rpsa (ribosomal protein SA): marker via orthology, IEA based on Rpsa (Rno)
- ikbkg (inhibitor of nuclear factor kappa B kinase subunit gamma): implicated via orthology, IEA based on Ikbkg (Rno)
- mlxipl (MLX interacting protein like): implicated via orthology, IEA based on Mlxipl (Mmu)
- pdia3 (protein disulfide isomerase family A member 3): marker via orthology, IEA based on Pdia3 (Rno) | implicated via orthology, IEA based on Pdia3 (Rno)

Identifier: DOID:9778
Synonyms: IBD; irritable bowel syndromes; Irritable Colon; mucous colitis
Parent terms: is a syndrome; is a functional colonic disease
